Transcription factor: ZNF487 (zinc finger protein 487)
Species: Homo sapiens
Database: ChEA3, GTEx co-expression library
Content: the 300 genes whose expression follows the factor's most closely across GTEx samples

Co-expressed genes (300):
SIRPD, FAM209A, FAM209B, CFAP92, CMTM1, SAXO4, SOFU1, ROPN1L, APH1B, SAMD15, RPGRIP1, CATSPER1, ARMC12, HSPA1L, CMTM2, RSPH9, EFCAB6, DRICH1, SPMIP4, TSPAN16, VWA3B, DNAI7, GK3, FAM238A, SPATA17,
ODAD4, TTC29, ARRDC5, CEP295NL, SPA17, ZC3H11D, SUN3, DRC2, RGS22, CFAP97D1, DAB1-AS1, KLHL10, LINC01304, C12orf42, ADAM29, RFPL3S, VRK3, RGSL1, TMCO2, PROCA1, NT5C1B, IGSF11-AS1, DDI1, CFAP184, SPATC1,
SPATA31G1, RNF148, ODF2, TCP11, ASB17, FAM81B, LRRC27, CALR3, LINC00635, BOD1L2, DYNLRB2, PGK2, GARIN1B, DEUP1, RIBC1, BTG4, CRISP2, CCIN, EQTN, CCDC89, TTC23L, CCDC196, TEKT3, CFAP206, IQCN,
SPACA1, LRRC18, SPATS1, ADAD1, TEX55, PHACTR2-AS1, ZFAND4, C11orf65, LYZL2, LYZL1, LINC00347, SOX30, TMCO5A, LINC00927, GSG1, CABYR, PLCZ1, CIMIP4, FBXO24, PRSS54, SAXO1, KIF2B, GTSF1L, LRTOMT, CASC16,
ACSBG2, TPD52L3, TBATA, LINC01191, UBQLN3, SPACA7, SSMEM1, ACRV1, PP2D1, PDCL2, ACTL7A, C9orf153, GALNTL5, CHCT1, LARGE-AS1, TSGA13, MARCHF10, CSMD2-AS1, LINC01539, GK2, ZBTB20-AS1, CATSPERT, C2orf42, FAM217A, TBC1D21,
PABPC3, GTSF1, ERICH2, TEX26, SPATA6, PPP1R2B, CFAP107, SPATA4, TSBP1, DRC7, UBE2U, DRC10, PIH1D2, AKAP3, SPATA31F1, RNF32, FNDC8, CAGE1, TEX35, ODAD2, C1orf185, ACTRT3, CCDC116, SPATA19, SPATA33,
BPIFA3, CPA5, FTMT, ROPN1B, CIMIP6, LRRC9, TRIM36, TSACC, IRAG1-AS1, UBL4B, SPMIP3, RSPH14, CCDC157, CNBD2, CCDC27, TULP2, CCDC185, TSSK4, TRIML1, FSCN3, PIPSL, PAPOLB, LINC01095, ODF1, GARIN2,
TEX38, IQCF1, SUN5, GARIN1A, SMG7-AS1, CIMIP2A, LEMD1, GAPDHS, TXNDC2, SMKR1, LYZL4, CCNA1, TPPP2, DNAJC5B, GARIN3, RGPD4-DT, HMGB4, TMEM270, C16orf82, CST13P, CCT8L2, CCDC83, H3-5, ISG20L2, ACRBP,
C4orf17, FAM186B, IQUB, SMCP, LINC01676, TEKT5, PWRN2, PDHA2, TMEM210, IRGC, FNDC11, FSCB, CYLC2, LCA5L, ROPN1, CCDC70, CT62, TLE4, OR2H1, SPATA16, TSGA10, DRC5, FAM221B, SPMAP2, SAXO5,
SPATA46, SLC22A14, LINC00658, ADAM32, MIR663AHG, CAPZA3, JARID2-AS1, MISFA, RNF133, DYRK4, KCNU1, ZNRF4, IQCF3, FANCD2OS, ERICH6, TSKS, DDX20, LEF1-AS1, SPATA42, CCDC136, PRR30, LINC01350, FBXO39, RIBC2, LINC01553,
TCP10L, OAZ3, GARIN5B, LINC03156, SPATA12, MAEL, CCDC182, ZBTB20, C20orf141, UBQLNL, SPACA4, PHF7, CDIPTOSP, SLCO6A1, CFAP53, TTLL10, RNF151, CFAP276, MROH2B, CCNY, SRRM5, LINC02583, CCDC54, LINC00616, CATSPERD,
PHKG2, CRPPA-AS1, SPATA3, SPMIP5, BRDT, CFAP210, LINC01471, BANF2, LINC00710, C10orf62, ADAM30, FAM229A, SPDYA, FHAD1, ABHD1, GABRG3-AS1, LINC00301, ACTL9, TEX46, ACTRT2, ACTL7B, PFN4, NUTM1, TEKT2, LINC02901
